# ADGRG6

Organism: Homo sapiens
Source: miEAA, miRTarBase mature

microRNAs (4):
hsa-miR-192-5p, hsa-miR-215-5p, hsa-miR-26b-5p, hsa-miR-99a-5p
